retinol binding
Bos taurus, Gene Ontology annotations

Binding to retinol, vitamin A1, 2,6,6-trimethyl-1-(9'-hydroxy-3',7'-dimethylnona-1',3',5',7'-tetraenyl)cyclohex-1-ene, one of the three components that makes up vitamin A. Retinol is an intermediate in the vision cycle and it also plays a role in growth and differentiation.

Identifier: GO:0019841
Synonyms: vitamin A1 alcohol binding; vitamin A1 binding
Parent terms: is a retinoid binding; is a vitamin binding; is a alcohol binding
Child terms with annotated genes: all-trans-retinol binding (4)
Aspect: molecular function
Evidence codes: IBA biological aspect of ancestor; IDA direct assay

Genes annotated directly (2):
- RBP3 (retinol binding protein 3): enables, IBA
- RBP4 (retinol binding protein 4): enables, IDA PMID:12787682; IBA

Further genes annotated to more specific terms (4):
CYP27C1 CYP2W1 LOC101906939 RBP1
